# nitric-oxide synthase activity

Organism: Mus musculus
Source: Gene Ontology annotations
Aspect: molecular function
Evidence codes: IBA biological aspect of ancestor; IDA direct assay; IEA electronic annotation; IMP mutant phenotype; ISO sequence orthology; ISS sequence or structural similarity

Catalysis of the reaction: L-arginine + n NADPH + n H+ + m O2 = citrulline + nitric oxide + n NADP+.

Genes annotated directly (3):
- Nos2 (nitric oxide synthase 2, inducible): enables, IDA PMID:1383204; IDA PMID:9271491; IEA; ISS; 2 more
- Nos1 (nitric oxide synthase 1, neuronal): enables, IDA PMID:11591728; IDA PMID:7545544; IEA; ISS; 2 more
- Nos3 (nitric oxide synthase 3, endothelial cell): enables, IMP PMID:15647265; IDA PMID:19666465; IEA; ISS; 2 more

Identifier: GO:0004517
Synonyms: nitric oxide synthase activity
Parent terms: is a oxidoreductase activity, acting on paired donors, with incorporation or reduction of molecular oxygen, NAD(P)H as one donor, and incorporation of one atom of oxygen
